GHRL
Homo sapiens, miEAA, NPInter mature

microRNAs (5):
- hsa-miR-338-3p
- hsa-miR-375-3p
- hsa-miR-3064-3p
- hsa-miR-6504-3p
- hsa-miR-149-3p
